PD085767
Homo sapiens, Probes & Drugs

Targets (13):
- ATAD2 (ATPase family AAA domain containing 2): biochemical pActivity 6.7; cellular pActivity 7.2
- ATAD2B (ATPase family AAA domain containing 2B): biochemical pActivity 7.4; cellular pActivity 7.0
- BRD1 (bromodomain containing 1): biochemical pActivity 6.4
- BRD2 (bromodomain containing 2): cellular pActivity 4.7
- BRD4 (bromodomain containing 4): biochemical pActivity 4.6; cellular pActivity 4.7
- BRD7 (bromodomain containing 7): cellular pActivity 4.5
- BRD9 (bromodomain containing 9): cellular pActivity 4.8
- BRPF1 (bromodomain and PHD finger containing 1): biochemical pActivity 5.3
- BRPF3 (bromodomain and PHD finger containing 3): biochemical pActivity 6.1
- CECR2 (CECR2 histone acetyl-lysine reader): biochemical pActivity 6.1
- SMARCA4 (SWI/SNF related BAF chromatin remodeling complex subunit ATPase 4): cellular pActivity 4.7
- TAF1 (TATA-box binding protein associated factor 1): biochemical pActivity 7.3; cellular pActivity 5.9
- TAF1L (TATA-box binding protein associated factor 1 like): biochemical pActivity 6.9
